# TRICHLOROACETIC ACID

Organism: Homo sapiens
Source: DSigDB
Evidence: text mining of abstracts

Genes named with it (7):
- THM (thymoma): PMID 19238566, 21516990, 20060561, 19277887, 25000576
- PRSS3 (serine protease 3): PMID 24218878, 19172234, 24523715, 23790309, 24632514
- BBS9 (Bardet-Biedl syndrome 9): PMID 20648924, 24183885, 24659422, 24128574, 21315892, 22857864
- POMC (proopiomelanocortin): PMID 22626464, 22626464, 22626464, 22626464, 21352325, 21352325
- HBB (hemoglobin subunit beta): PMID 19762287, 20926275, 20947400, 23524317, 24863202, 20152469
- HSD17B4 (hydroxysteroid 17-beta dehydrogenase 4): PMID 22285917, 23026162, 23534227, 22066211, 20060561, 23376522
- ALB (albumin): PMID 22540948, 23225046, 23258332, 23258332, 20556526, 24948315
